Twist2 (twist basic helix-loop-helix transcription factor 2) (part 2 of 3)
Mus musculus, TFLink, small- and large-scale evidence

Targets, continued:
Gm26897, Gm26920, Gm26938, Gm26965, Gm27021, Gm27029, Gm28036, Gm28043, Gm28044, Gm28047, Gm28539, Gm28557, Gm29394, Gm2a, Gm3086, Gm3625, Gm3646, Gm37240, Gm37988, Gm42674, Gm42791, Gm42878, Gm42906, Gm42957, Gm43738,
Gm4792, Gm4861, Gm49486, Gm49948, Gm5444, Gm5447, Gm5464, Gm5475, Gm6034, Gm6133, Gm6658, Gm7008, Gm8113, Gm973, Gm9936, Gm9955, Gm9978, Gmds, Gmeb2, Gmfb, Gmppa, Gmppb, Gmpr2, Gna11, Gna12,
Gna13, Gnai1, Gnai2, Gnai3, Gnao1, Gnaq, Gnas, Gnaz, Gnb1, Gnb1l, Gnb2, Gnb4, Gnb5, Gne, Gng10, Gng12, Gng2, Gng4, Gng7, Gng8, Gnl1, Gnl2, Gnl3, Gnl3l, Gnpat,
Gnpda1, Gnpda2, Gnpnat1, Gnptab, Gns, Golga2, Golga3, Golga4, Golga5, Golga7, Golim4, Golm2, Golph3, Golph3l, Golt1b, Gon4l, Gorab, Gorasp1, Gorasp2, Gosr1, Gosr2, Got2, Gpaa1, Gpam, Gpank1,
Gpatch1, Gpatch11, Gpatch2, Gpatch2l, Gpatch3, Gpatch4, Gpatch8, Gpbp1, Gpbp1l1, Gpc1, Gpc5, Gpcpd1, Gpd1l, Gper1, Gpha2, Gpi1, Gpkow, Gpm6b, Gpn2, Gpn3, Gpnmb, Gpr107, Gpr137, Gpr137b, Gpr137c,
Gpr146, Gpr155, Gpr158, Gpr160, Gpr165, Gpr17, Gpr180, Gpr19, Gpr3, Gpr35, Gpr37, Gpr37l1, Gpr39, Gpr63, Gpr75, Gpr85, Gpr88, Gprasp1, Gprasp3, Gprc5b, Gprin3, Gps2, Gpsm1, Gpsm2, Gpt2,
Gpx1, Gpx7, Gpx8, Gramd1a, Gramd1b, Gramd2a, Gramd2b, Gramd4, Grb14, Grb2, Grcc10, Greb1, Grem2, Grep1, Grhl3, Gria1, Gria2, Gria4, Grifin, Grik2, Grik3, Grik4, Grik5, Grin3b, Grina,
Grip1, Grip2, Gripap1, Grk2, Grk4, Grk5, Grm2, Grm8, Grn, Grpr, Grsf1, Grwd1, Gsdmd, Gsdme, Gse1, Gsk3a, Gsk3b, Gskip, Gsn, Gspt1, Gspt2, Gss, Gsta4, Gstcd, Gstm1,
Gstm4, Gstm5, Gstm7, Gsto1, Gsto2, Gstp1, Gstp2, Gstt1, Gstt2, Gstt3, Gstz1, Gsx1, Gtf2a1, Gtf2a2, Gtf2b, Gtf2e1, Gtf2e2, Gtf2f2, Gtf2h1, Gtf2h2, Gtf2h4, Gtf2i, Gtf2ird1, Gtf2ird2, Gtf3a,
Gtf3c3, Gtf3c4, Gtf3c5, Gtf3c6, Gtpbp1, Gtpbp10, Gtpbp2, Gtpbp3, Gtpbp4, Gtpbp8, Gtse1, Gtsf1, Guca2a, Gucd1, Gucy1a2, Guf1, Guk1, Gxylt1, Gxylt2, Gyg1, Gypa, Gypc, Gys1, Gzf1, H13,
H1f3, H2-DMa, H2-K1, H2-Ob, H2-T10, H2-T22, H2ac11, H2ac13, H2ac18, H2ac20, H2ac21, H2ac22, H2ac23, H2ac4, H2ac6, H2ac7, H2ac8, H2aj, H2az1, H2az2, H2bc12, H2bc18, H2bc21, H2bc22, H2bc3,
H2bc4, H2bc7, H3-3a, H3c1, H3c2, H4c1, H60b, H6pd, Habp2, Hacd1, Hacd2, Hacd3, Hace1, Hacl1, Hacl2, Hadh, Hadha, Hadhb, Hal, Hap1, Hapln1, Hapln4, Hars1, Hars2, Has1,
Has3, Haspin, Hat1, Haus1, Haus2, Haus3, Haus4, Haus5, Haus6, Haus7, Haus8, Havcr2, Hax1, Hbegf, Hbp1, Hbq1a, Hbq1b, Hbs1l, Hcfc1, Hcfc1r1, Hcfc2, Hck, Hcn1, Hcn3, Hcrtr1,
Hdac11, Hdac4, Hdac5, Hdac7, Hdac8, Hdac9, Hddc2, Hddc3, Hdgf, Hdgfl2, Hdhd2, Hdhd3, Hdhd5, Hdlbp, Heatr3, Heatr5a, Heatr5b, Heatr6, Hebp2, Hectd1, Hectd2, Hectd3, Hectd4, Hecw2, Heg1,
Helb, Helq, Helz2, Hemk1, Hepacam2, Herc2, Herc3, Herc4, Herpud1, Herpud2, Hes2, Hes6, Hexa, Hexb, Hexim1, Hexim2, Hey2, Heyl, Hgfac, Hgh1, Hgsnat, Hhat, Hhip, Hhipl1, Hic1,
Hic2, Hid1, Hif1a, Hif1an, Hif3a, Higd1a, Hikeshi, Hilpda, Hinfp, Hint2, Hint3, Hipk1, Hipk2, Hipk4, Hira, Hirip3, Hist1h2ap, Hivep1, Hjurp, Hk1, Hk2, Hlcs, Hlf, Hltf, Hlx,
Hmbox1, Hmbs, Hmces, Hmcn2, Hmg20b, Hmga1, Hmga2, Hmgb1, Hmgb2, Hmgb3, Hmgcl, Hmgn2, Hmgn3, Hmgn5, Hmgxb3, Hmgxb4, Hmx2, Hnf4a, Hnrnpa1, Hnrnpa3, Hnrnpc, Hnrnpdl, Hnrnpf, Hnrnpl, Hnrnpm,
Hnrnpr, Hnrnpu, Hnrnpul1, Hnrnpul2, Hoga1, Homer1, Homer3, Homez, Hook2, Hook3, Hoxa10, Hoxa3, Hoxa4, Hoxa6, Hoxa7, Hoxa9, Hoxb13, Hoxb2, Hoxb6, Hoxb9, Hoxc10, Hoxc11, Hoxc4, Hoxc5, Hoxc6,
Hoxc8, Hoxc9, Hoxd10, Hoxd13, Hpca, Hpcal1, Hpcal4, Hpf1, Hps1, Hps3, Hps4, Hps5, Hps6, Hras, Hrct1, Hrh1, Hrob, Hs2st1, Hs3st3a1, Hs3st3b1, Hs3st5, Hs6st1, Hs6st2, Hscb, Hsd11b1,
Hsd17b10, Hsd17b12, Hsd17b14, Hsd17b7, Hsd3b7, Hsf1, Hsf2, Hsf2bp, Hsf4, Hsp90aa1, Hsp90ab1, Hsp90b1, Hspa13, Hspa14, Hspa1b, Hspa2, Hspa4, Hspa8, Hspa9, Hspb1, Hspb2, Hspb6, Hspbap1, Hspbp1, Hspd1,
Hspe1, Hsph1, Htatsf1, Htr1d, Htr2b, Htra1, Htra3, Hus1, Huwe1, Hyal1, Hyal3, Hydin, Hyi, Hykk, Hyls1, Hyou1, Hypk, Iah1, Iars1, Iba57, Ica1, Icam2, Icam5, Ice2, Icosl,
Id2, Id3, Ide, Idh3a, Idh3b, Idh3g, Idnk, Ido2, Ids, Idua, Ier2, Ier3, Ier3ip1, Ier5l, Iffo1, Iffo2, Ifi203, Ifi204, Ifi205, Ifi211, Ifi27, Ifi30, Ifi44l, Ifi47, Ifih1,
Ifit2, Ifit3b, Ifitm10, Ifitm2, Ifitm6, Ifnar1, Ifngr1, Ifrd1, Ifrd2, Ift122, Ift140, Ift172, Ift20, Ift25, Ift27, Ift38, Ift46, Ift54, Ift57, Ift74, Ift80, Ift88, Iftap, Igbp1, Igf1,
Igf2bp1, Igf2bp3, Igf2r, Igfbp2, Igfbp4, Ighv1-67, Igsf1, Igsf11, Igsf3, Igsf5, Igsf8, Igsf9, Igsf9b, Igtp, Ik, Ikbke, Ikbkg, Ikzf2, Ikzf5, Il10rb, Il11ra1, Il12b, Il15ra, Il17ra, Il17rc,
Il17rd, Il1b, Il1r1, Il1rap, Il1rapl2, Il1rl1, Il20rb, Il2ra, Il31, Il33, Il34, Il4i1, Il6, Il6ra, Il6st, Il9r, Ildr2, Ilf2, Ilf3, Ilk, Ilkap, Immp2l, Immt, Imp4, Impa1,
Impa2, Impact, Impdh1, Impdh2, Impg2, Inafm2, Inava, Inca1, Incenp, Ing1, Ing3, Ing4, Inha, Inhba, Inhca, Inka1, Inka2, Ino80, Ino80c, Ino80d, Ino80e, Inpp1, Inpp4a, Inpp4b, Inpp5a,
Inpp5b, Inpp5e, Inpp5k, Insc, Insig1, Insig2, Insl6, Insr, Ints1, Ints10, Ints11, Ints12, Ints13, Ints14, Ints2, Ints3, Ints4, Ints5, Ints6l, Ints9, Intu, Invs, Ip6k1, Ip6k3, Ipmk,
Ipo4, Ipo5, Ipo7, Ipo8, Ipo9, Ipp, Iqank1, Iqcb1, Iqcc, Iqce, Iqcf1, Iqcg, Iqch, Iqck, Iqgap1, Iqgap2, Iqgap3, Iqsec1, Iqsec2, Irag1, Irak1, Irak2, Irak3, Irak4, Irf1,
Irf2bp2, Irf2bpl, Irf3, Irf7, Irf9, Irgm1, Irgm2, Irx2, Irx3, Isca1, Iscu, Isg20l2, Isl1, Islr, Islr2, Ism1, Isoc1, Isy1, Itch, Itfg1, Itfg2, Itga10, Itga2b, Itga4, Itga5,
Itga6, Itga7, Itga8, Itgb1, Itgb2, Itgb3, Itgb3bp, Itgb4, Itgb5, Itgb6, Itgb8, Itgbl1, Itih2, Itm2a, Itm2b, Itpa, Itpkc, Itpr1, Itpr2, Itpr3, Itprid2, Itpripl2, Itsn1, Itsn2, Ivd,
Iws1, Jade1, Jade3, Jag1, Jagn1, Jak1, Jak2, Jak3, Jakmip2, Jarid2, Jmjd1c, Jmjd4, Jmjd6, Jmjd8, Jmy, Jph1, Jph2, Jpt1, Jpt2, Jrk, Jrkl, Jsrp1, Jtb, Junb, Jup,
Kalrn, Kank2, Kank3, Kansl1, Kat14, Kat2a, Kat2b, Kat5, Kat7, Katna1, Katnal1, Katnal2, Katnip, Kazald1, Kbtbd11, Kbtbd2, Kbtbd3, Kbtbd4, Kbtbd6, Kbtbd7, Kbtbd8, Kcna4, Kcna7, Kcnab1, Kcnab3,
Kcnb1, Kcnc2, Kcne3, Kcnh1, Kcnh6, Kcnj11, Kcnk13, Kcnk2, Kcnmb4, Kcnn2, Kcnn4, Kcnq4, Kcns2, Kcnu1, Kcp, Kctd1, Kctd10, Kctd12, Kctd15, Kctd17, Kctd18, Kctd2, Kctd21, Kctd3, Kctd5,
Kctd6, Kctd7, Kctd9, Kdelr1, Kdelr2, Kdelr3, Kdg4, Kdm1a, Kdm1b, Kdm2b, Kdm3a, Kdm3b, Kdm4b, Kdm4d, Kdm5a, Kdm5b, Kdm5c, Kdm7a, Kdm8, Kdsr, Khdc4, Khdrbs1, Khdrbs3, Khk, Khnyn,
Khsrp, Kiaa0100, Kiaa0895, Kidins220, Kif11, Kif13a, Kif13b, Kif15, Kif16b, Kif17, Kif1a, Kif1c, Kif20a, Kif20b, Kif23, Kif24, Kif26a, Kif2c, Kif3a, Kif3b, Kif4, Kif5b, Kif5c, Kif7, Kif9,
Kifap3, Kifbp, Kifc1, Kifc2, Kifc3, Kifc5b, Kirrel1, Kirrel3, Kiss1r, Kitl, Kiz, Klc1, Klc2, Klf10, Klf13, Klf16, Klf2, Klf3, Klf4, Klf5, Klf7, Klf8, Klf9, Klhdc1, Klhdc10,
Klhdc3, Klhdc8a, Klhdc8b, Klhl10, Klhl11, Klhl12, Klhl15, Klhl17, Klhl18, Klhl20, Klhl21, Klhl22, Klhl24, Klhl25, Klhl3, Klhl36, Klhl38, Klhl40, Klhl41, Klhl42, Klhl7, Klhl8, Klhl9, Klra1, Klrc3,
Kmt2a, Kmt2b, Kmt2d, Kmt2e, Kmt5a, Kmt5b, Kmt5c, Knl1, Knop1, Kntc1, Kpna2, Kpna3, Kpna6, Kpnb1, Kprp, Kptn, Krabd5, Kras, Krcc1, Kremen1, Kri1, Krr1, Krt13, Krt33a, Krt80,
Krtap1-3, Krtap1-5, Krtap12-21, Krtap31-1, Krtap5-4, Krtcap2, Ksr1, Kti12, Ktn1, Kxd1, Kyat1, Kyat3, L1cam, L3hypdh, L3mbtl2, L3mbtl3, Lactb, Lactb2, Lactbl1, Lad1, Lage3, Lama2, Lamb1, Lamb2, Lamb3,
Lamc1, Lamp2, Lamtor1, Lamtor2, Lamtor3, Lamtor4, Lancl1, Lancl2, Lap3, Laptm4a, Laptm4b, Laptm5, Large1, Larp1, Larp4, Larp4b, Larp7, Lars1, Lars2, Las1l, Lasp1, Lats2, Lax1, Layn, Lbh,
Lbhd1, Lca5, Lca5l, Lce1g, Lce1h, Lce3a, Lck, Lclat1, Lcmt1, Lcmt2, Lcor, Lcorl, Lctl, Ldaf1, Ldah, Ldb1, Ldb2, Ldb3, Lef1, Lefty1, Lemd1, Lemd2, Leng8, Leprot, Letm1,
Letm2, Letmd1, Lfng, Lgals2, Lgals3, Lgals9, Lgi1, Lgi4, Lgr5, Lgr6, Lhfpl6, Lhfpl7, Lhpp, Lhx1, Lhx3, Lhx6, Lhx9, Lias, Liat1, Lif, Lig1, Lig3, Lig4, Lima1, Limch1,
Limd2, Limk1, Limk2, Lims1, Lims2, Lin28a, Lin37, Lin54, Lin7b, Lin7c, Lin9, Lingo1, Lingo2, Lingo3, Lins1, Lipa, Lipe, Lipg, Lipi, Lipt1, Lipt2, Litaf, Lix1, Lix1l, Llgl1,
Llph, Lman2l, Lmbr1l, Lmbrd2, Lmf1, Lmf2, Lmna, Lmnb2, Lmntd1, Lmo1, Lmo2, Lmo7, Lmod1, Lmod3, Lmtk2, Lmtk3, Lnpep, Lnpk, Lonp2, Lonrf1, Lonrf3, Lox, Loxl1, Lpar1, Lpcat3,
Lpcat4, Lpin1, Lpin3, Lratd1, Lrba, Lrch1, Lrch3, Lrfn3, Lrfn4, Lrguk, Lrif1, Lrig1, Lrig3, Lrp1, Lrp10, Lrp11, Lrp12, Lrp2bp, Lrp6, Lrpap1, Lrr1, Lrrc1, Lrrc10b, Lrrc14, Lrrc14b,
Lrrc15, Lrrc17, Lrrc20, Lrrc24, Lrrc27, Lrrc28, Lrrc30, Lrrc40, Lrrc41, Lrrc42, Lrrc46, Lrrc47, Lrrc49, Lrrc4c, Lrrc51, Lrrc56, Lrrc57, Lrrc59, Lrrc61, Lrrc66, Lrrc71, Lrrc73, Lrrc74b, Lrrc75a, Lrrc8a,
Lrrc8b, Lrrc8d, Lrrc8e, Lrrfip1, Lrrfip2, Lrriq1, Lrriq3, Lrriq4, Lrrk1, Lrrk2, Lrrn3, Lrrn4cl, Lrrtm2, Lrrtm3, Lrsam1, Lrtm1, Lrtm2, Lrwd1, Lsg1, Lsm10, Lsm11, Lsm12, Lsm2, Lsm3, Lsm4,
Lsm5, Lsm6, Lsmem1, Lsp1, Lsr, Lss, Lta4h, Ltbp1, Ltbp2, Ltbr, Ltn1, LTO1, Ltv1, Luc7l, Luc7l2, Lurap1, Luzp1, Lvrn, Lxn, Ly6e, Lyar, Lyl1, Lynx1, Lypd6, Lypla1,
Lypla2, Lyplal1, Lyrm1, Lyrm2, Lyrm4, Lyrm7, Lyrm9, Lysmd3, Lyz2, Lyzl1, Lyzl6, Lzic, Lztfl1, Lztr1, Lzts1, Lzts2, Lzts3, M1ap, M6pr, Mab21l3, Macf1, Macir, Maco1, Macrod1, Macrod2,
Macroh2a1, Macroh2a2, Mad1l1, Mad2l1, Mad2l1bp, Mad2l2, Madcam1, Madd, Maea, Maf, Maf1, Mafa, Maff, Mafg, Mafk, Maged1, Mageh1, Magi3, Magoh, Magohb, Magt1, Mak16, Malsu1, Malt1, Mamdc4,
Maml1, Maml3, Mamstr, Man1b1, Man1c1, Man2a1, Man2b1, Man2b2, Man2c1, Manba, Manbal, Manea, Mansc4, Map1a, Map1lc3a, Map1lc3b, Map2, Map2k1, Map2k3, Map2k4, Map2k5, Map2k6, Map2k7, Map3k11, Map3k12,
Map3k14, Map3k2, Map3k20, Map3k3, Map3k6, Map3k7, Map3k8, Map4, Map4k2, Map4k3, Map4k4, Map4k5, Map6d1, Map7d1, Map9, Mapda, Mapk1, Mapk10, Mapk11, Mapk14, Mapk1ip1l, Mapk3, Mapk6, Mapk7, Mapk8ip2,
Mapk8ip3, Mapk9, Mapkap1, Mapkapk2, Mapkapk5, Mapkbp1, Mapre1, Mapre2, Mapre3, Mapt, Marchf10, Marchf2, Marchf3, Marchf4, Marchf5, Marchf6, Marchf7, Marchf8, Marchf9, Marcks, Marcksl1, Marf1, Mark2, Mark4, Mars1,
Mars2, Maskbp3, Mast1, Mast2, Mast4, Mastl, Mat2b, Matcap1, Matk, Matn4, Matr3, Mau2, Mavs, Max, Mb, Mb21d2, Mbd2, Mbd3, Mbd4, Mbd6, Mbip, Mblac1, Mbnl1, Mbnl2, Mbnl3,
Mboat1, Mboat2, Mbtd1, Mbtps1, Mc1r, Mc3r, Mc4r, Mc5r, Mcc, Mccc1, Mccc2, Mcee, Mcf2l, Mcfd2, Mcl1, Mcm10, Mcm2, Mcm3, Mcm3ap, Mcm4, Mcm7, Mcm8, Mcmbp, Mcph1, Mcpt8,
Mcrs1, Mctp1, Mctp2, Mcts1, Mcub, Mdc1, Mdfic, Mdh1b, Mdm2, Mdn1, Mdp1, Me2, Me3, Mea1, Meaf6, Mecom, Mecr, Med1, Med10, Med11, Med12, Med12l, Med13, Med16, Med17,
Med18, Med19, Med21, Med22, Med25, Med26, Med27, Med28, Med29, Med30, Med31, Med4, Med6, Med7, Medag, Mef2a, Mef2b, Mef2d, Megf10, Megf9, Meig1, Meikin, Meiob, Meis1, Meis2,
Meis3, Meltf, Mepce, Mertk, Mesd, Mest, Met, Metap1, Metap1d, Metap2, Methig1, Metrnl, Mettl13, Mettl14, Mettl15, Mettl16, Mettl17, Mettl18, Mettl2, Mettl21a, Mettl21e, Mettl22, Mettl23, Mettl25, Mettl25b,
Mettl26, Mettl28, Mettl3, Mettl5, Mettl8, Mex3d, Mfap1a, Mfap1b, Mfap3, Mfap3l, Mfap4, Mfap5, Mff, Mfge8, Mfhas1, Mfn1, Mfn2, Mfng, Mfsd1, Mfsd11, Mfsd2a, Mfsd6, Mfsd8, Mga, Mgam,
Mgarp, Mgat1, Mgat4a, Mgat4b, Mgat4c, Mgat4e, Mgat5b, Mgme1, Mgmt, Mgst2, Mgst3, Mia2, Mib1, Mib2, Mical1, Mical2, Micall1, Micos10, Micos13, Micu1, Micu2, Mid1, Mid1ip1, Mideas, Midn,
Mief1, Mief2, Mier1, Mif, Mif4gd, Miip, Milr1, Mims1, Mims2, Minar1, Mindy1, Mindy3, Mink1, Mios, Mipep, Mipol1, Mis18a, Mis18bp1, Misfa, Mitd1, Mitf, Mix23, Mkks, Mknk2, Mkrn1,
Mkrn2, Mkrn3, Mks1, Mkx, Mlec, Mlf1, Mlf2, Mlh1, Mlh3, Mlkl, Mllt1, Mllt11, Mllt3, Mllt6, Mlx, Mlxip, Mlxipl, Mlycd, Mmaa, Mmab, Mmachc, Mmadhc, Mmd, Mme, Mmgt1,
Mmgt2, Mmp10, Mmp11, Mmp13, Mmp14, Mmp16, Mmp2, Mmp24, Mmp25, Mmp3, Mmp9, Mms19, Mms22l, Mmut, Mnat1, Mndal, Mnx1, Mob1b, Mob3b, Mob3c, Mocs1, Mogat1, Mok, Mon1a, Mon2,
Morc3, Morf4l1, Morf4l2, Morn1, Morn2, Morn4, Morn5, Mosmo, Mospd2, Mospd3, Mov10, Mpc1, Mpc2, Mpdu1, Mpdz, Mpg, Mphosph10, Mphosph6, Mphosph8, Mpi, Mpnd, Mpp2, Mpp3, Mpp4, Mprip,
Mpst, Mpv17, Mpv17l, Mpv17l2, Mpz, Mpzl1, Mras, Mrc2, Mrfap1, Mrgbp, Mrgpre, Mrgprh, Mri1, Mrm1, Mrm2, Mrm3, Mrnip, Mro, Mroh7, Mrpl1, Mrpl10, Mrpl11, Mrpl12, Mrpl13, Mrpl14,
Mrpl15, Mrpl17, Mrpl20, Mrpl22, Mrpl24, Mrpl27, Mrpl28, Mrpl3, Mrpl30, Mrpl32, Mrpl33, Mrpl34, Mrpl38, Mrpl39, Mrpl4, Mrpl40, Mrpl42, Mrpl43, Mrpl44, Mrpl45, Mrpl46, Mrpl48, Mrpl49, Mrpl50, Mrpl51,
Mrpl52, Mrpl54, Mrpl55, Mrpl58, Mrpl9, Mrps10, Mrps11, Mrps12, Mrps15, Mrps16, Mrps17, Mrps18a, Mrps18b, Mrps18c, Mrps2, Mrps21, Mrps23, Mrps24, Mrps26, Mrps27, Mrps28, Mrps31, Mrps33, Mrps34, Mrps35,
Mrps5, Mrps9, Mrtfb, Mrto4, Ms4a4d, Ms4a5, Msantd1, Msantd2, Msh3, Msh4, Msh5, Msh6, Msi1, Msl2, Msl3, Msln, Mslnl, Msmo1, Msn, Msrb3, Mst1r, Mstn, Msx1, Mt1, Mt2,
Mt3, Mta2, Mtbp, Mtch1, Mtch2, Mtcl1, Mtcl2, Mtcp1, Mtdh, Mterf1b, Mterf2, Mterf3, Mterf4, Mtf1, Mtf2, Mtfr1, Mtfr1l, Mtg1, Mtg2, Mthfd1l, Mthfd2l, Mthfr, Mthfs, Mthfsl, Mtif2,
Mtif3, Mtm1, Mtmr1, Mtmr11, Mtmr12, Mtmr14, Mtmr2, Mtmr6, Mtmr9, Mtnr1a, Mto1, Mtor, Mtpap, Mtpn, Mtr, Mtres1, Mtrf1, Mtrf1l, Mtrr, Mtss1, Mtss2, Mttp, Mturn, Mtus1, Mtx1,
Mtx2, Muc1, Muc13, Mul1, Mus81, Musk, Mustn1, Mutyh, Mvb12b, Mvd, Mvk, Mx2, Mxd3, Mxd4, Mxi1, Mxra8, Myadm, Mybbp1a, Mybl2, Mybpc1, Mybpc2, Myc, Mycbp2, Mycl, Mycn,
Myef2, Myf5, Myg1, Myh10, Myh9, Myl12a, Myl12b, Myl3, Myl4, Myl6, Myl6b, Myl7, Myl9, Mylip, Mylk, Mylk3, Mymk, Mynn, Myo10, Myo15a, Myo15b, Myo18a, Myo19, Myo1b, Myo1c,
Myo1d, Myo1h, Myo5a, Myo5b, Myo6, Myo7a, Myo9a, Myo9b, Myom1, Myom2, Myom3, Myorg, Mypop, Myrf, Mysm1, Mzf1, Mzt2, N4bp1, N4bp2, N4bp2l2, Naa10, Naa15, Naa16, Naa20, Naa25,
Naa30, Naa35, Naa38, Naa40, Naa50, Naa80, Nab2, Nabp2, Nacc1, Nacc2, Nadk, Nadk2, Nadsyn1, Naf1, Nagk, Naglu, Nagpa, Naip6, Nampt, Nanos1, Nanp, Nap1l1, Nap1l2, Napa, Napb,
Napepld, Napg, Naprt, Narf, Nars1, Nars2, Nasp, Nat10, Nat2, Nat8f4, Nat9, Natd1, Nav1, Nav2, Nav3, Naxd, Naxe, Nbas, Nbea, Nbeal1, Nbeal2, Nbr1, Ncald, Ncam1, Ncan,
Ncapd2, Ncapg, Ncapg2, Ncaph, Ncaph2, Ncbp1, Ncbp3, Nceh1, Ncf2, Nck2, Nckap1, Nckap5, Nckap5l, Nckipsd, Ncln, Ncoa2, Ncoa4, Ncoa5, Ncoa6, Ncoa7, Ncor2, Ncs1, Ndc1, Ndc80, Nde1,
Ndel1, Ndnf, Ndor1, Ndrg1, Ndrg3, Ndrg4, Ndst3, Ndst4, Ndufa10, Ndufa11, Ndufa12, Ndufa13, Ndufa2, Ndufa3, Ndufa5, Ndufa6, Ndufa8, Ndufa9, Ndufab1, Ndufaf1, Ndufaf3, Ndufaf4, Ndufaf5, Ndufaf6, Ndufaf7,
Ndufaf8, Ndufb10, Ndufb2, Ndufb5, Ndufb8, Ndufb9, Ndufc1, Ndufc2, Ndufs1, Ndufs2, Ndufs3, Ndufs4, Ndufs5, Ndufs6, Ndufs7, Ndufs8, Ndufv1, Ndufv2, Neb, Nebl, Necab2, Necab3, Necap1, Necap2, Nectin1,
Nectin2, Nectin3, Nedd1, Nedd4, Nedd8, Negr1, Neil1, Neil3, Nek2, Nek4, Nek7, Nek8, Nelfa, Nelfb, Nelfcd, Nelfe, Nell2, Nemf, Nemp1, Nemp2, Neu1, Neu2, Neu3, Neurl1a, Neurl2,
Neurl4, Neurod1, Neurod2, Neurod4, Neurod6, Nexn, Nf2, Nfat5, Nfatc2, Nfatc2ip, Nfe2l1, Nfe2l3, Nfia, Nfib, Nfic, Nfil3, Nfix, Nfkb1, Nfkb2, Nfkbib, Nfkbid, Nfkbie, Nfkbil1, Nfkbiz, Nfrkb,
Nfs1, Nfx1, Nfxl1, Nfyb, Nfyc, Ngdn, Ngef, Ngrn, Nherf1, Nherf2, Nhlh1, Nhlrc1, Nhlrc3, Nhs, Nhsl1, Nhsl2, Niban2, Nicn1, Nid2, Nif3l1, Nifk, Nim1k, Ninj1, Ninj2, Ninl,
Nip7, Nipbl, Nipsnap1, Nipsnap2, Nipsnap3b, Nisch, Nit1, Nit2, Nkain1, Nkain2, Nkain4, Nkap, Nkapd1, Nkd2, Nkiras1, Nkiras2, Nkrf, Nktr, Nkx2-2, Nle1, Nlgn1, Nlk, Nln, Nmbr, Nmd3,
Nme1, Nme2, Nme5, Nme7, Nmi, Nmnat1, Nmnat2, Nmnat3, Nmral1, Nmrk1, Nmt1, Nnmt, Nnt, Noa1, Nob1, Nobox, Noc2l, Noct, Nod1, Nog, Nol10, Nol11, Nol3, Nol4, Nol4l,
Nol6, Nol7, Nol8, Nol9, Nom1, Nomo1, Nono, Nop10, Nop14, Nop56, Nop58, Nop9, Nopchap1, Nos1ap, Nos2, Nosip, Notch1, Notum, Nova1, Nox1, Npas2, Npat, Npc1, Npdc1, Npepps,
Npff, Nphp1, Nphp3, Nphs1, Nppb, Npr1, Npr2, Nprl2, Nprl3, Nptn, Nptxr, Npy1r, Npy2r, Npy6r, Nqo1, Nr1d1, Nr1h2, Nr1h3, Nr1h4, Nr1i2, Nr2c1, Nr4a2, Nr4a3, Nr6a1, Nradd,
Nrap, Nrarp, Nras, Nrbf2, Nrbp1, Nrde2, Nrep, Nrf1, Nrg4, Nrgn, Nrm, Nrn1l, Nrp2, Nrros, Nrtn, Nrxn1, Nrxn2, Nrxn3, Nsa2, Nsd2, Nsd3, Nsf, Nsfl1c, Nsg2, Nsl1,
Nsmaf, Nsmce1, Nsmce2, Nsmce3, Nsmce4a, Nsmf, Nsrp1, Nsun3, Nsun4, Nsun6, Nt5c, Nt5c1a, Nt5c3, Nt5c3b, Nt5dc1, Nt5dc3, Nt5m, Ntan1, Ntaq1, Ntf5, Nthl1, Ntmt1, Ntn1, Ntng2, Ntpcr,
Nuak1, Nuak2, Nub1, Nubp1, Nubpl, Nucb1, Nudcd1, Nudt1, Nudt13, Nudt16, Nudt16l1, Nudt17, Nudt19, Nudt2, Nudt21, Nudt22, Nudt3, Nudt4, Nudt5, Nudt6, Nudt8, Nudt9, Nuf2, Nufip2, Nuggc,
Numa1, Numb, Numbl, Nup133, Nup153, Nup155, Nup205, Nup214, Nup35, Nup37, Nup42, Nup43, Nup50, Nup54, Nup58, Nup85, Nup88, Nup93, Nupr1, Nupr2, Nus1, Nusap1, Nutm1, Nvl, Nwd1,
Nxf1, Nxn, Nxpe2, Nxpe3, Nxph3, Nxt1, Nxt2, Oacyl, Oas1e, Oasl1, Oat, Oaz1, Oaz2, Oaz3, Obi1, Obsl1, Oc90, Ocel1, Ociad1, Ocrl, Odad1, Odad3, Odad4, Odaph, Odc1,
Odf2, Oga, Ogdh, Ogdhl, Ogfod1, Ogfod2, Ogfr, Ogfrl1, Ogg1, Ogn, Ogt, Oip5, Oit3, Ola1, Olfm1, Olfm3, Olfml3, Olr1, Oma1, Omp, Onecut2, Opa1, Ophn1, Opn1sw, Optc,
Optn, Or10aa1, Or12j3, Or12j5, Or2a5, Or9s14, Orai1, Orai2, Orai3, Orc1, Orc3, Orm2, Orm3, Ormdl2, Ormdl3, Os9, Osbp2, Osbpl10, Osbpl11, Osbpl1a, Osbpl2, Osbpl3, Osbpl5, Osbpl6, Osbpl7,
Osbpl8, Osbpl9, Oser1, Osgepl1, Osgin1, Osgin2, Osr2, Ost4, Ostc, Ostf1, Ostm1, Otop2, Otos, Otub2, Otud3, Otud4, Otud5, Otud6b, Otud7a, Otud7b, Ovca2, Oxa1l, Oxct1, Oxld1, Oxnad1,
Oxr1, Oxsm, Oxsr1, P2rx5, P2rx6, P2rx7, P2ry14, P2ry2, P2ry6, P3h1, P3h2, P3h4, P4ha1, P4ha2, Pa2g4, Pabir2, Pabpc1, Pabpc1l, Pabpc4, Pabpc4l, Pabpn1, Pacc1, Pacrg, Pacrgl, Pacs1,
Pacsin2, Padi6, Paf1, Pafah1b1, Pafah1b3, Pafah2, Pag1, Pagr1a, Pagr1b, Paics, Paip2, Pak1, Pak1ip1, Pak2, Pak3, Pak4, Pakap, Palb2, Pald1, Palld, Palm, Pals1, Pals2, Pam, Pam16,
Pan2, Pan3, Pank1, Pank3, Paox, Papola, Papolg, Papss1, Paqr3, Paqr4, Paqr7, Paqr8, Pard3, Pard6a, Pard6b, Pard6g, Park7, Parl, Parm1, Parn, Parp11, Parp12, Parp3, Parp4, Parp8,
Parpbp, Pars2, Parva, Parvb, Pask, Pate2, Patj, Patl1, Patz1, Pax2, Pax5, Pax6, Pax7, Pax9, Paxbp1, Paxip1, Paxx, Pbdc1, Pbk, Pbld1, Pbld2, Pbrm1, Pbx1, Pbx3, Pbx4,
Pcbd2, Pcbp1, Pcbp2, Pcbp4, Pcca, Pcdh1, Pcdh10, Pcdh15, Pcdh17, Pcdh18, Pcdh19, Pcdh7, Pcdh9, Pcdhga7, Pcdhgb1, Pcdhgc3, Pcdhgc4, Pced1a, Pcf11, Pcgf1, Pcgf3, Pcgf5, Pcid2, Pcif1, Pck2,
Pclaf, Pclo, Pcm1, Pcmt1, Pcmtd1, Pcmtd2, Pcna, Pcnp, Pcnt, Pcnx1, Pcnx3, Pcnx4, Pcolce, Pcp4, Pcsk2, Pcsk4, Pcsk7, Pctp, Pcx, Pcyox1, Pcyox1l, Pcyt1a, Pcyt1b, Pcyt2, Pdap1,
Pdcd10, Pdcd11, Pdcd2, Pdcd2l, Pdcd4, Pdcd5, Pdcd6ip, Pdcd7, Pdcl, Pdcl3, Pde10a, Pde12, Pde1a, Pde1c, Pde3b, Pde4a, Pde4b, Pde4d, Pde4dip, Pde5a, Pde6d, Pde7a, Pde7b, Pde8a, Pdgfa,
Pdgfd, Pdgfra, Pdgfrb, Pdgfrl, Pdha1, Pdhb, Pdia2, Pdia3, Pdia4, Pdia6, Pdik1l, Pdk1, Pdk2, Pdk4, Pdlim1, Pdlim2, Pdlim3, Pdlim5, Pdlim7, Pdp1, Pdp2, Pdpk1, Pdpn, Pdpr, Pds5a,
Pds5b, Pdss1, Pdss2, Pdxdc1, Pdxk, Pdxp, Pdzd11, Pdzd2, Pdzd4, Pdzd7, Pdzd9, Pdzrn3, Pea15a, Pebp1, Pecam1, Pecr, Peds1, Pef1, Peli3, Penk, Pepd, Pepf, Per1, Pes1, Pet100,
Pet117, Pex1, Pex10, Pex11a, Pex11b, Pex11g, Pex12, Pex19, Pex26, Pex3, Pex5, Pex7, Pfas, Pfdn1, Pfdn2, Pfdn4, Pfkfb1, Pfkfb3, Pfkfb4, Pfkl, Pfkm, Pfkp, Pfn1, Pfn2, Pfn4,
Pgam2, Pgam5, Pgap2, Pgap3, Pgap4, Pgbd5, Pgghg, Pggt1b, Pgk1, Pgls, Pgm2, Pgm2l1, Pgm3, Pgp, Pgpep1l, Pgrmc2, Pgs1, Phactr1, Phactr2, Phactr4, Phb1, Phb2, Phc3, Phf1, Phf10,
Phf11, Phf12, Phf13, Phf14, Phf20, Phf20l1, Phf21a, Phf21b, Phf23, Phf3, Phf5a, Phf7, Phf8, Phip, Phka1, Phka2, Phkb, Phkg1, Phkg2, Phlda1, Phlda3, Phldb1, Phldb2, Phlpp1, Phlpp2,
Phospho1, Phospho2, Phpt1, Phrf1, Phtf2, Phyh, Phyhd1, Phykpl, Pi4k2b, Pi4ka, Pi4kb, Pianp, Pias1, Pias3, Pias4, Picalm, Pick1, Pidd1, Pierce2, Pif1, Piga, Pigb, Pigh, Pigk, Pigl,
Pigm, Pign, Pigo, Pigp, Pigq, Pigs, Pigu, Pigw, Pigyl, Pigz, Pih1d1, Pih1d2, Pik3c2a, Pik3c2b, Pik3c3, Pik3ip1, Pik3r1, Pik3r2, Pik3r3, Pim2, Pim3, Pimreg, Pin1, Pin4, Pink1,
Pinlyp, Pinx1, Pip4k2a, Pip4k2b, Pip4k2c, Pip4p1, Pip5k1a, Pip5k1c, Pipox, Pir, Pisd, Pitpna, Pitpnm1, Pitpnm2, Pitpnm3, Pitrm1, Pitx2, Pitx3, Piwil4, Pja1, Pja2, Pjvk, Pkd1, Pkd2, Pkd2l2,
Pkdcc, Pkib, Pkig, Pkn2, Pkn3, Pknox2, Pkp2, Pkp3, Pkp4, Pla1a, Pla2g15, Pla2g2e, Pla2g4e, Pla2g6, Plaat1, Plaat3, Plac1, Plag1, Plagl1, Plagl2, Plat, Plau, Plcb1, Plcb3, Plcb4,
Plcd3, Plcd4, Plch1, Plch2, Plcl2, Plcxd1, Plcxd3, Pld1, Pld2, Pld3, Plec, Plek, Plekha2, Plekha3, Plekha7, Plekhb1, Plekhf1, Plekhf2, Plekhg4, Plekhg5, Plekhh1, Plekhh2, Plekhh3, Plekhm2, Plekhm3,
Plekho1, Plgrkt, Plin2, Plin3, Plin4, Plk3, Plk5, Plod1, Plod2, Plod3, Plp2, Plpbp, Plpp1, Plpp2, Plpp3, Plpp5, Plpp6, Plpp7, Plppr2, Pls3, Plscr1l1, Plscr2, Plscr4, Plxdc2, Plxna2,
Plxna3, Plxnb1, Plxnd1, Pmepa1, Pmm1, Pmp22, Pmpcb, Pms2, Pmvk, Pnisr, Pnkd, Pnkp, Pnliprp2, Pnn, Pnpla2, Pnpla3, Pnpla6, Pnpt1, Pnrc1, Poc1a, Poc1b, Poc5, Podn, Podnl1, Pofut2,
Poglut1, Poglut2, Poglut3, Pogz, Pola2, Polb, Pold1, Pold2, Pold3, Pold4, Poldip3, Pole4, Polg2, Poli, Polk, Polm, Poln, Polq, Polr1b, Polr1c, Polr1e, Polr1f, Polr1g, Polr1h, Polr2a,
Polr2b, Polr2c, Polr2d, Polr2e, Polr2g, Polr2h, Polr2j, Polr2k, Polr2l, Polr2m, Polr3a, Polr3b, Polr3c, Polr3e, Polr3f, Polr3gl, Polr3h, Polr3k, Polrmt, Pom121, Pomgnt1, Pomk, Pomt1, Pomt2, Pon2,
Pon3, Pop1, Pop4, Pop5, Pop7, Popdc2, Popdc3, Por, Porcn, Postn, Pot1b, Pou2af3, Pou2f1, Pou2f2, Pou4f1, Pou6f1, Ppa1, Ppa2, Ppan, Ppard, Ppargc1a, Ppat, Ppcs, Ppdpf, Ppef2,
Ppfia3, Ppfia4, Pphln1, Ppia, Ppib, Ppic, Ppid, Ppie, Ppif, Ppig, Ppih, Ppil1, Ppil2, Ppil3, Ppil4, Ppip5k1, Ppip5k2, Ppm1a, Ppm1g, Ppm1h, Ppm1j, Ppm1k, Ppm1m, Ppme1, Ppox,
Ppp1cc, Ppp1r10, Ppp1r11, Ppp1r12b, Ppp1r13b, Ppp1r13l, Ppp1r14b, Ppp1r14c, Ppp1r15b, Ppp1r18, Ppp1r1c, Ppp1r21, Ppp1r35, Ppp1r37, Ppp1r3c, Ppp1r3e, Ppp1r3f, Ppp1r42, Ppp1r7, Ppp1r8, Ppp1r9a, Ppp1r9b, Ppp2cb, Ppp2r1a, Ppp2r1b,
Ppp2r2b, Ppp2r2d, Ppp2r3a, Ppp2r3d, Ppp2r5b, Ppp2r5d, Ppp2r5e, Ppp3ca, Ppp3cc, Ppp3r1, Ppp4c, Ppp4r1, Ppp4r2, Ppp4r3a, Ppp4r3b, Ppp4r4, Ppp5c, Ppp6r1, Ppp6r3, Ppt1, Ppt2, Ppwd1, Pqbp1, Pradc1, Praf2,
Prag1, Pramel12, Prc1, Prcc, Prcp, Prdm1, Prdm15, Prdm5, Prdm6, Prdm8, Prdm9, Prdx1, Prdx2, Prdx3, Prdx4, Prdx5, Prdx6, Prelid3b, Prep, Prepl, Prex1, Prickle1, Prickle2, Prickle4, Prim1,
Primpol, Prkaa1, Prkab1, Prkab2, Prkacb, Prkag1, Prkag2, Prkag3, Prkar1a, Prkar1b, Prkar2a, Prkca, Prkcb, Prkcd, Prkci, Prkcsh, Prkcz, Prkd2, Prkdc, Prkg1, Prkg2, Prkra, Prl6a1, Prmt3, Prmt5,
Prmt6, Prmt7, Prn, Prnd, Prnp, Prob1, Procr, Prodh, Prodh2, Prokr1, Pros1, Proser1, Prpf3, Prpf31, Prpf38a, Prpf38b, Prpf39, Prpf4, Prpf40b, Prpf6, Prpf8, Prps1l3, Prps2, Prpsap1, Prpsap2,
Prr12, Prr13, Prr14, Prr14l, Prr16, Prr3, Prr5, Prr9, Prrc1, Prrc2a, Prrc2c, Prrg1, Prrg2, Prrg4, Prrx2, Prss23, Prss32, Prss33, Prss34, Prss46, Prtn3, Prune2, Prx, Prxl2a, Psap,
Psat1, Psd3, Psen1, Psen2, Psenen, Pskh1, Psma1, Psma3, Psma4, Psma6, Psma7, Psmb10, Psmb11, Psmb3, Psmb4, Psmb5, Psmb6, Psmb7, Psmc1, Psmc2, Psmc3, Psmc4, Psmc5, Psmc6, Psmd1,
Psmd10, Psmd11, Psmd2, Psmd3, Psmd5, Psmd6, Psmd8, Psmd9, Psme2, Psme3, Psme3ip1, Psme4, Psmf1, Psmg1, Psmg2, Psmg3, Psmg4, Psph, Pstk, Pstpip1, Pstpip2, Ptafr, Ptbp1, Ptbp2, Ptcd1,
Ptcd2, Ptch1, Ptdss2, Pten, Pter, Ptges, Ptges3l, Ptgfr, Ptgir, Ptgr2, Ptgr3, Ptgs1, Ptgs2, Pth2r, Ptk2, Ptk2b, Ptk7, Ptma, Ptms, Ptov1, Ptp4a1, Ptp4a2, Ptp4a3, Ptpa, Ptpdc1,
Ptpn1, Ptpn12, Ptpn14, Ptpn18, Ptpn2, Ptpn21, Ptpn22, Ptpn23, Ptpn4, Ptpn5, Ptpn7, Ptpn9, Ptpra, Ptprd, Ptpre, Ptprg, Ptprj, Ptprk, Ptprn2, Ptprq, Ptprr, Ptprs, Ptrh1, Pts, Pttg1ip,
Ptx3, Ptx4, Puf60, Pum1, Pum2, Pum3, Pura, Purb, Pus1, Pus3, Pus7, Pusl1, Pvr, Pwp1, Pwp2, Pwwp2b, Pwwp3b, Pxdn, Pxk, Pxn, Pxylp1, Pycr1, Pycr2, Pygb, Pygm
